Therapeutic Target Database, successful target

Drugs by highest clinical status
Approved: Exenatide (binder); Semaglutide (agonist); Liraglutide (agonist); Dulaglutide (agonist); Lixisenatide (modulator); Pramlintide (agonist); Albiglutide (modulator); Tirzepatide
Phase 3: Efpeglenatide (agonist); GLP-1 (modulator); Taspoglutide (agonist); LATIN T1D (agonist); GMA102; GMA105; PB-119; Orforglipron; Orforglipron; Retatrutide
Phase 2: ORMD-0901 (agonist); OI338GT (modulator); TTP-054 (modulator); TTP273 (agonist); UNI-rE-4 (modulator); GTP-010 (agonist); LY-2428757 (stimulator); PF-06882961; Avexitide; RGT-075; PF-07081532; BI 456906; PB-1023 (modulator); LY2944876 (modulator); TT-401 (modulator); NLY01; NLY01; Semorinemab; Efinopegdutide; LY3437943
Phase 1: PF-4603629 (modulator); JNJ-54728518 (agonist); NN-9926 (agonist); CM3.1-AC100 (agonist); ZYOG1 (agonist); CVX 096 (modulator); OG987SC (modulator); CNTO-3649 (agonist); GZR18; AZD0186; SAR438335 (agonist); Pemvidutide; DD01; LY3305677; CT 868; CT-388; SAR425899 (modulator); ZP2929 (modulator)
Discontinued in Phase 2: CJC-1131 (modulator); LY-307161 (modulator); RG7685 (modulator)
Discontinued in Phase 1/2: CM-GLP-1 (modulator)
Discontinued in Phase 1: LY-315902 (modulator)
Preclinical: CIN-209
Terminated: TH-0318 (modulator); AZM-134 (modulator)
Investigative: HAEGTFTSDVSSYLEGQAAKEIFAWLVKGR (inhibitor); GX-G6; HAEGTFTSDVSSYLEGQAAKEFIAWLVKGRG-NH2 (inhibitor); BETP (modulator (allosteric modulator)); C[Glu22-Orn26][Gly8]GLP-1(7-37)-NH2 (inhibitor); C[Glu21-Lys25][Gly8]GLP-1(7-37)-NH2 (inhibitor); C[Glu26-Lys30][Gly8]GLP-1(7-37)-NH2 (inhibitor); [Gly8, aib22]GLP-1(7-37)-NH2 (inhibitor); CNTO-736 (modulator); C[Glu22-Lys26][Gly8]GLP-1(7-37)-NH2 (inhibitor); SX-GLP1 (agonist); C[Asp22-Lys26][Gly8]GLP-1(7-37)-NH2 (inhibitor); C[Glu18-Lys22][Gly8]GLP-1(7-37)-NH2 (inhibitor); [Gly8,Glu22]GLP-1(7,37)-NH2 (inhibitor); SKL-18287 (modulator); CAM-2036 (agonist); Glu20-Lys24][Gly8][GLP-1(7-37)-NH2 (inhibitor); C[hGlu22-Lys26][Gly8]GLP-1(7-37)-NH2 (inhibitor); C[Glu23-Lys27][Gly8]GLP-1(7-37)-NH2 (inhibitor); AC-3174 (agonist); F-18 exendin-4 derivative PET tracers (modulator); [123I] iodobenzoyl 12-Ex4 (modulator); Glucagon-like peptide-1 analog (modulator); C[Glu24-Lys28][Gly8]GLP-1(7-37)-NH2 (inhibitor); [Gly8]GLP-1(7-37)-NH2 (inhibitor); C[Glu19-Lys23][Gly8]GLP-1(7-37)-NH2 (inhibitor); PGC GLP-1 (modulator); C[Glu21-Lys26][Gly8]GLP-1(7-37)-NH2 (inhibitor); C[Cpa19-Lys26][Gly8]GLP-1(7-37)-NH2 (inhibitor); GLP-17-(7-36) derivative (inhibitor); ZP-3022 (agonist); AMPE4L (modulator)

Function: Ligand binding triggers activation of a signaling cascade that leads to the activation of adenylyl cyclase and increased intracellular cAMP levels. Plays a role in regulating insulin secretion in response to GLP-1. G-protein coupled receptor for glucagon-like peptide 1 (GLP-1).
Class: GPCR secretin
Synonyms: GLP-1R; GLP-1-R; GLP-1 receptor
Gene: GLP1R
Target: Glucagon-like peptide 1 receptor (GLP1R)
